histone H2AK5 acetyltransferase activity
Sus scrofa, Gene Ontology annotations

Catalysis of the reaction: acetyl-CoA + histone H2A L-lysine (position 5) = CoA + histone H2A N6-acetyl-L-lysine (position 5).

Identifier: GO:0043999
Synonyms: histone acetylase activity (H2A-K5 specific); histone acetyltransferase activity (H2A-K5 specific); histone H2A-K5 acetyltransferase activity; histone lysine N-acetyltransferase activity (H2A-K5 specific)
Parent terms: is a histone H2A acetyltransferase activity
Aspect: molecular function
Evidence codes: IEA electronic annotation

Genes annotated directly (1):
- KAT5 (lysine acetyltransferase 5): enables, IEA
